Organism: Homo sapiens
Source: Enrichr library Orphanet Augmented 2021
Set type: genes associated with a disease
Resource: http://www.orphadata.org/

Genes (101):
ACP1, AK6, ATP5F1C, ATP5MC3, ATP5MG, ATP5MJ, ATP5MK, ATP5PB, ATP5PF, ATP5PO, CHCHD1, CHCHD4, CISD1, CISD2, CMAS, CNIH1, COA3, COA6, COX16, COX6B1, COX6C, COX7A2, COX7A2L, COXFA4, DAD1,
DNAJC19, DPY30, DYNLL1, FKBP3, GET1, GHITM, GPN3, GTF3C6, HIGD1A, HPF1, HSBP1, KGD4, LACTB2, MCTS1, MDH1, METTL5, MKKS, MRPL13, MRPL15, MRPL18, MRPL33, MRPL35, MRPL47, MRPL50, MRPL51,
MRPS10, MRPS28, MRPS35, MRPS7, MTCH2, NAA20, NDUFA1, NDUFA12, NDUFA6, NDUFA8, NDUFAB1, NDUFAF4, NDUFB3, NDUFB4, NDUFB5, NDUFB6, NDUFB9, NDUFC1, NDUFS4, NDUFS5, NFU1, PARK7, PCMT1, PIN4, POLR2K,
POMP, PRDX3, PSMB5, RIDA, SMIM30, SPCS2, SUCLG1, THOC7, TIMM8B, TIMMDC1, TMEM126B, TMEM14C, TMEM230, TMEM70, TOMM5, TTC1, TXNDC17, UBE2V2, UQCR10, UQCRFS1, UQCRH, UQCRQ, VBP1, VDAC3, VPS29,
VTA1

Set: McKusick-Kaufman syndrome ORPHA:2473
